# mitotic spindle microtubule depolymerization

Organism: Gallus gallus
Source: Gene Ontology annotations
Aspect: biological process
Evidence codes: IEA electronic annotation

The removal of tubulin heterodimers from one or both ends of a microtubule that is part of the mitotic spindle.

Genes annotated directly (1):
- CCSAP (centriole, cilia and spindle associated protein): involved in, IEA

Identifier: GO:1990755
Synonyms: mitotic spindle microtubule depolymerisation
Parent terms: is a microtubule depolymerization
